Organism: Bos taurus
Source: Gene Ontology annotations
Aspect: biological process
Evidence codes: IBA biological aspect of ancestor

Genes annotated directly (1):
- GUK1 (guanylate kinase 1): involved in, IBA

GO term: GDP biosynthetic process
The chemical reactions and pathways resulting in the formation of GDP, guanosine 5'-diphosphate.
Identifier: GO:0046711
Synonyms: GDP anabolism; GDP biosynthesis; GDP formation; GDP synthesis
Parent terms: is a purine ribonucleotide biosynthetic process; is a purine ribonucleoside diphosphate biosynthetic process; is a GDP metabolic process
